Organism: Mus musculus
Source: Gene Ontology annotations
Aspect: biological process
Evidence codes: IDA direct assay; IGI genetic interaction; IMP mutant phenotype; ISO sequence orthology; TAS traceable author statement

Genes annotated directly (18):
- Gdnf (glial cell line derived neurotrophic factor): involved in, IMP PMID:8657308
- Tfap2a (transcription factor AP-2, alpha): acts upstream of or within, IGI with Tfap2b (results in development of dorsal root ganglion) PMID:21539825
- Gfra3 (glial cell line derived neurotrophic factor family receptor alpha 3): acts upstream of or within, IMP (results in development of superior cervical ganglion) PMID:10482239; IMP PMID:12160745
- Trp63 (transformation related protein 63): acts upstream of or within, IMP (results in development of sympathetic ganglion) PMID:16337913
- Nrp1 (neuropilin 1): acts upstream of or within, IMP (results in development of sympathetic nervous system) PMID:15814794
- Tfap2b (transcription factor AP-2 beta): acts upstream of or within, IGI with Tfap2a (results in development of dorsal root ganglion) PMID:21539825
- Nf1 (neurofibromin 1): acts upstream of or within, IMP (results in development of sympathetic ganglion) PMID:16906226; IMP (results in development of sympathetic ganglion) PMID:7926784
- Plxna4 (plexin A4): acts upstream of or within, IMP (results in development of sympathetic nervous system) PMID:15814794
- Erbb2 (erb-b2 receptor tyrosine kinase 2): involved in, ISO
- Sox11 (SRY (sex determining region Y)-box 11): involved in, IMP PMID:20147379
- Sox4 (SRY (sex determining region Y)-box 4): involved in, IMP PMID:20147379
- Phox2a (paired-like homeobox 2a): acts upstream of or within, IMP (results in development of sympathetic ganglion) PMID:9115735
- Phox2b (paired-like homeobox 2b): involved in, IMP PMID:10360575
- Ntrk1 (neurotrophic tyrosine kinase, receptor, type 1): involved in, IMP PMID:8815902
- Gata3 (GATA binding protein 3): acts upstream of or within, IMP (results in development of sympathetic ganglion) PMID:15329349
- Ednra (endothelin receptor type A): involved in, IMP PMID:25197047
- Hand2 (heart and neural crest derivatives expressed 2): acts upstream of or within, IDA PMID:16145670
- Ascl1 (achaete-scute family bHLH transcription factor 1): involved in, TAS PMID:10360575

Further genes annotated to more specific terms (6):
- Nrp2 (neuropilin 2)
- Sema3f (sema domain, immunoglobulin domain (Ig), short basic domain, secreted, (semaphorin) 3F)
- Insm1 (insulinoma-associated 1)
- Fzd3 (frizzled class receptor 3)
- Sema3a (sema domain, immunoglobulin domain (Ig), short basic domain, secreted, (semaphorin) 3A)
- Ctnnb1 (catenin beta 1)

GO term: sympathetic nervous system development
The process whose specific outcome is the progression of the sympathetic nervous system over time, from its formation to the mature structure. The sympathetic nervous system is one of the two divisions of the vertebrate autonomic nervous system (the other being the parasympathetic nervous system). The sympathetic preganglionic neurons have their cell bodies in the thoracic and lumbar regions of the spinal cord and connect to the paravertebral chain of sympathetic ganglia. Innervate heart and blood vessels, sweat glands, viscera and the adrenal medulla. Most sympathetic neurons, but not all, use noradrenaline as a post-ganglionic neurotransmitter.
Identifier: GO:0048485
Parent terms: is a system development; is a animal gross anatomical part developmental process; part of autonomic nervous system development
Child terms with annotated genes: sympathetic ganglion development (9); neural crest cell migration involved in sympathetic nervous system development (1)
